NFIB (nuclear factor I B)
Homo sapiens, ChEA3, GTEx co-expression library

Content: the 300 genes whose expression follows the factor's most closely across GTEx samples

Co-expressed genes (300):
CD34, MMRN2, DIPK2B, LHFPL6, ARHGAP29, VPS33A, TCF7L1, EBF3, GARRE1, TIE1, MYCT1, SPRY1, ADCY4, ATF7, RHOJ, EBF1, CLEC14A, JPT1, CYGB, TCF4, ECSCR, ARHGEF15, RABIF, TBCC, PHF23,
GSN, EMCN, TINAGL1, FGD5, NFIA, DIABLO, GNG11, ADGRL4, RAMP2, SPRY2, HID1-AS1, SLIT3, AVPR2, RNF34, CYBRD1, CAV2, CDH5, CYYR1, RBMS3, PKN3, LRP6, TSHZ2, CFD, DLL4, PLAC9,
RIN2, NACC1, DUS2, PDGFB, TACC3, C1QTNF5, AREL1, NOTCH4, LIFR, SFRP1, SH3D19, PLSCR4, REM1, PDGFRB, USHBP1, MRTFB, POC1A, LRP5, VWF, RNF152, OLFML1, TNS2, SPRED2, ANGPTL2, KIF2A,
PEAR1, PFDN6, E2F1, COL15A1, ATP6V0D1, SNX9, PALMD, CXCL12, MEOX1, CAVIN1, ABCA9, LSM12, ESAM, MTF1, EIPR1, ADCY6, RAPGEF3, GJA4, TZMP1, TNXB, HSPA12B, PLPP1, H2AX, WNT11, ARID3B,
METTL6, NEURL1B, ABHD16B, UBE2S, POP4, PKP4-AS1, SUN1, SLC12A4, VEGFB, USP32, HGSNAT, FAM241A, MEOX2, WRAP53, RNF217, DENND4C, ZNF704, FNBP1L, PSMA5, PPP6R1, SMAD5, SAV1, CINP, FANCA, LEPROT,
CCDC50, KLHL12, PNPLA6, CPSF3, FEN1, VRK1, MAML2, EVA1C, TM4SF1, DOCK6, ASF1B, NOSTRIN, PEX11B, SEMA3G, NAB1, NAIF1, NOTCH3, CCNE1, PODN, ZNF354B, EFNB2, HARBI1, SLC4A1AP, SCARA5, MPHOSPH9,
TOR2A, PANK2, ANAPC15, LINC01140, ECM2, FKBP9, ZNF280D, TMEM109, CSNK1E, ITIH5, RMI1, TCF7L2, TGFBR2, NSMCE3, PSENEN, RPL26L1, MYO1C, LAMB2, EXOSC4, MOCS3, H2AC11, FAM124B, TDP1, FAM53C, NAALADL2,
ZNF662, MAZ, AAGAB, ERG, SLC25A19, ERCC2, HPRT1, MAD2L1BP, PFKFB4, LDB2, ARPC5L, SNX33, TIPRL, TAF10, SERPING1, DDAH2, AMN1, ATG3, EGFL7, MAP3K6, PTPN7, MOCS1, FBXO6, TRAPPC1, ABCA6,
UTRN, JAG1, TIMP3, LSM4, TBC1D31, EBF2, FGF10-AS1, LRIG3, RPA3, SOX13, NFKBIB, RAI2, MT-CYB, FGF10, ARID3A, TANC1, THSD1, ACOT8, PCDHB13, SOX18, DENND1A, DDIAS, RAD54L, PML, PPP4C,
C3orf38, CYRIB, CX3CL1, SESTD1, PLXND1, APOL3, ANO1, AFAP1L1, WDR54, COPE, KCTD12, BUD31, TEDC2, KPNB1, PSPC1, FARSA, PTRHD1, DNAJC14, TFIP11, ADAM15, ZNF200, FBXL18, HYLS1, SASH1, STK16,
ABHD16A, NRP1, SOX17, POLR2D, MAD2L2, ZNF366, CD36, CDC25A, GEMIN6, GGT5, EFHD2, NIPA2, PABPC4L, EXOSC3, NUDT1, KIF21B, RACGAP1, AUNIP, AKIRIN2, NUP50, CKS2, KDR, CRTAP, INTS7, USP10,
MRPL28, SPDYE3, BACE2, LMNB1, FGFR1, RNASE4, RAB5IF, SPATA2, SLC39A3, GRB2, TSPAN4, UBE2T, TRAPPC5, TNN, JUN, TM4SF1-AS1, GET3, TOP3A, TPI1P2, SNX11, IRF2BP2, CNEP1R1, AKIRIN1, DDX28, RAD51
